ALOISINE A
Homo sapiens, Probes & Drugs

Targets (22):
- CCNA1 (cyclin A1): biochemical pActivity 6.92
- CCNA2 (cyclin A2): biochemical pActivity 6.92
- CCNB1 (cyclin B1): biochemical pActivity 6.82
- CCNB2 (cyclin B2): biochemical pActivity 6.82
- CCNB3 (cyclin B3): biochemical pActivity 6.82
- CCNE1 (cyclin E1): biochemical pActivity 6.4
- CCNE2 (cyclin E2): biochemical pActivity 6.4
- CDC28: biochemical pActivity 5.6
- CDK1 (cyclin dependent kinase 1): biochemical pActivity 6.82
- CDK2 (cyclin dependent kinase 2): biochemical pActivity 6.4
- CDK5 (cyclin dependent kinase 5): biochemical pActivity 6.7
- CDK5R1 (cyclin dependent kinase 5 regulatory subunit 1): biochemical pActivity 6.7
- CFTR (CF transmembrane conductance regulator): cellular pActivity 6.85
- GSK3-BETA: biochemical pActivity 6.19
- GSK3A (glycogen synthase kinase 3 alpha): biochemical pActivity 6.06
- GSK3B (glycogen synthase kinase 3 beta): biochemical pActivity 6.19
- INSR (insulin receptor): biochemical pActivity 4.22
- MAPK1 (mitogen-activated protein kinase 1): biochemical pActivity 4.66
- MAPK10 (mitogen-activated protein kinase 10): biochemical pActivity 5.48
- MAPK3 (mitogen-activated protein kinase 3): biochemical pActivity 4.75
- MAPK8 (mitogen-activated protein kinase 8): biochemical pActivity 5.48
- MAPK9 (mitogen-activated protein kinase 9): biochemical pActivity 5.48
